Transcription factor: ZNF568 (zinc finger protein 568)
Species: Homo sapiens
Database: ChEA3 tissue library, hematopoietic
Content: genes co-expressed with the factor in samples of this tissue

Co-expressed genes (300):
LIPH RP5-1193P9.4 CTD-2542C24.2 LRP2 KRTAP22-2 OR2T6 RP11-210L7.1 RP11-1081K18.1 GRAMD4P6 RP11-19N8.6 RP11-586K12.5 RP11-457I16.4 CTRB1 RP11-56L13.4 RP11-513D4.3 OR2G3 MAGEB4 MRLN RP11-51L5.1 SPTBN4 THRSP FABP2 MROH4P EXD1 RP11-537E18.1
ELMOD3 GLTP OAZ3 ARFRP1 SYT5 TGM6 CFAP251 MPP4 ETFBKMT ZNF713 IGLJCOR18 PLGLA DCBLD1 MTAP RBPMSLP SLFN12L LY6G6E CFAP221 RP11-429O2.1 TMEM45B CA5A BICRA FBLIM1 NEBL SYNPO2L
GRAMD4P4 FGGY IRAK1BP1 RP11-252A24.2 ZNF385C C8orf34 PDE4C ALPP AGMAT PLPP2 AMMECR1LP1 ZNF554 SRD5A2 GRIA3 PTPN3 RERG MALL CACNG2 PLA2G4C CHST9 CTD-3092A11.3 GTPBP10 GRAMD4P7 MTHFD2L AMN1
NDE1P2 IGFBP1 GGT6 MAB21L4 ANKS1B ERBB2 MOBP HOXB7 KCNMB1 RP11-768G7.1 SLC4A8 GRM6 COL9A1 RIMS2 RAD51D BMP15 ZNF714 ZBTB8B GINS3 UGGT2 PRKD3 TCTN1 HSD17B2 CYP3A43 NPFFR1
MSANTD1 AC004953.1 TRIM73 AP000687.1 TNFRSF9 INTU TLCD2 DAZAP2P1 ADAMTS16 ZNF382 TAAR4P DRAXIN NME7 HAMP LGALS4 AGBL4 PAK3 CCDC170 RP1L1 TSLIG3C ZNF480 RP11-768G3.1 SSTR2 CFAP74 C3orf70
OPRD1 CDH19 SACK1G RP11-200A13.1 FITM2 TMEM192 IGHVII-30-43 KIF6 RP11-286N22.8 TTC7B KCNH6 SLC47A1 ZNF793 RPLP0P2 P2RX5-TAX1BP3 CHST6 ZNF571 ZNF843 TNFRSF19 SLC28A2 ARPIN CDKL5 AACS ZCCHC9 ATP6V0D2
TSR1 KIAA2012 KCTD19 SLC67A1 NR1I3 ADAM29 TIPE3 ZNF774 LRRC10 LMO1 TRIM2 DSG3 DENND2A RFTN2 HELB CHN1 RP11-454F8.2 CNTNAP3 MOGAT3 GTF2IRD1 RP11-617J18.1 TCF23 ZNF429 RP11-347C12.3 DACT3
SLC1A2 USHBP1 ADAMTS4 RP11-484L7.1 DMC1 FGF13 HERC2P8 RBM22P2 PGBD5 MRPS17P1 SLC29A4 SULT2A1 TERB1 FBXO43 HCAR1 DLEC1 CNKSR3 HERC2P5 MYO15A RP11-111M22.2 ADGRF1 CASP16P CATIP MYH7B ALDH1L1
KCNK3 RNF207 GRAMD4P8 DNAL1 MYH11 RP11-58E21.1 CA6 ASGR1 EML1 KIR3DX1 PIGR FUT8 FAM221A PKD1L2 TRPV3 SRSF12 TMEM212 SCD5 GP2 MIPOL1 GPR157 TRHDE ZNF716 GALR1 ZRSR2
GLB1L3 ACBD7 BMPR1A CYP4F8 MTFMT RP11-386I23.1 C2orf92 SCRG1 TTI2 MGAT4C CPT1C MPLKIP MPST SLC13A4 TRIM60 FBXO48 GREB1 SLITRK2 SAMD5 HNRNPA1P40 B3GNT6 SPIRE2 SLC44A5 AMD1P4 APCDD1
LASP1NB TACC2 TSPAN10 MAPK8IP2 DAPK2 MOCS3 MDS2 MAP3K9 ZNF233 KIAA1210 CTRB2 PTGR2 CTRC GYG2P1 PCDHB1 AKR1B10 OLA1P3 PROSER3 COQ7 SLC51A KCNJ5 ARL13A GPR83 PDE6A LY6K
ADAMTSL3 MS4A10 LILRA5 IQANK1 CHST5 DCP1A CATSPERG C4BPB PLA2G4D CPN2 FBXO27 SLC1A6 C4orf36 SCN3B IFT22 CACNG8 BNIP3P28 MARVELD3 GSDMA EFCAB12 NMNAT1 CYP4F11 TMEM52B TEX9 HAP1
